# autosomal dominant autoinflammation, panniculitis, and dermatosis syndrome

Organism: Xenopus laevis
Source: Alliance of Genome Resources disease annotations
Evidence codes: IEA electronic annotation

An autoinflammation, panniculitis, and dermatosis syndrome characterized by the onset of autoinflammatory features in infancy, including fever, aseptic skin lesions, panniculitis, and poor wound healing that has material basis in heterozygous dominant-negative mutation in the OTULIN gene on chromosome 5p15.

Associated genes (1):
- otulin.S (OTU deubiquitinase with linear linkage specificity S homeolog): implicated via orthology, IEA based on OTULIN (Hsa)

Identifier: DOID:0061169
Parent terms: is a autosomal dominant disease; is a autoinflammation, panniculitis, and dermatosis syndrome
